Putative lysine methyltransferases
Homo sapiens, HGNC gene groups

Identifier: HGNC group 3513
Parent terms: subgroup of Lysine methyltransferases

Members (24):
- SETD5 (SET domain containing 5)
- SETMAR (SET and mariner transposase domain methyltransferase)
- PRDM13 (PR/SET domain 13)
- SETD9 (SET domain containing 9)
- PRDM8 (PR/SET domain 8)
- PRDM11 (PR/SET domain 11)
- SMYD1 (SET and MYND domain containing 1)
- MECOM (MDS1 and EVI1 complex locus)
- ZNF408 (zinc finger protein 408)
- PRDM15 (PR/SET domain 15)
- ZFPM1 (zinc finger protein, FOG family member 1)
- PRDM10 (PR/SET domain 10)
- PRDM1 (PR/SET domain 1)
- PRDM6 (PR/SET domain 6)
- PRDM5 (PR/SET domain 5)
- PRDM7 (PR/SET domain 7)
- PRDM14 (PR/SET domain 14)
- PRDM4 (PR/SET domain 4)
- PRDM12 (PR/SET domain 12)
- KMT2E (lysine methyltransferase 2E (inactive))
- PRDM2 (PR/SET domain 2)
- SETD4 (SET domain containing 4)
- ZFPM2 (zinc finger protein, FOG family member 2)
- PRDM16 (PR/SET domain 16)
